LINC01790
Homo sapiens, Enrichr library lncHUB lncRNA Co-Expression

Set type: genes whose expression correlates most with the named gene across public RNA-seq samples
Resource: https://amp.pharm.mssm.edu/lnchub/

Genes (100):
- AGO2 (argonaute RISC catalytic component 2)
- ANKAR (ankyrin and armadillo repeat containing)
- APLF (aprataxin and PNKP like factor)
- ARL5B (ARF like GTPase 5B)
- ASB18 (ankyrin repeat and SOCS box containing 18)
- AVL9 (AVL9 cell migration associated)
- BCLAF3 (BCLAF1 and THRAP3 family member 3)
- BMPR2 (bone morphogenetic protein receptor type 2)
- BOLL (boule RNA binding protein)
- CCDC122 (coiled-coil domain containing 122)
- CD200R1L (CD200 receptor 1 like)
- DGKH (diacylglycerol kinase eta)
- DIAPH2 (diaphanous related formin 2)
- DLEU7 (deleted in lymphocytic leukemia 7)
- DNAH7 (dynein axonemal heavy chain 7)
- DNAJB14 (DnaJ heat shock protein family (Hsp40) member B14)
- EEA1 (early endosome antigen 1)
- EYS (EGF-like photoreceptor maintenance factor)
- FMR1 (fragile X messenger ribonucleoprotein 1)
- FSD1L (fibronectin type III and SPRY domain containing 1 like)
- FSIP2 (fibrous sheath interacting protein 2)
- GCNT7 (glucosaminyl (N-acetyl) transferase family member 7)
- GDAP2 (ganglioside induced differentiation associated protein 2)
- GLIPR1L1 (GLIPR1 like 1)
- GPCPD1 (glycerophosphocholine phosphodiesterase 1)
- GPR22 (G protein-coupled receptor 22)
- GPR52 (G protein-coupled receptor 52)
- GPR82 (G protein-coupled receptor 82)
- HYCC2 (hyccin PI4KA lipid kinase complex subunit 2)
- IL23R (interleukin 23 receptor)
- IL7 (interleukin 7)
- INO80D (INO80 complex subunit D)
- KDM7A (lysine demethylase 7A)
- LCOR (ligand dependent nuclear receptor corepressor)
- LIN7C (lin-7 cell polarity scaffold C)
- LRRC72 (leucine rich repeat containing 72)
- LRTM3 (leucine rich repeat transmembrane protein 3)
- MAP3K2 (mitogen-activated protein kinase kinase kinase 2)
- MKLN1 (muskelin 1)
- MTMR8 (myotubularin related protein 8)
- N4BP2L2 (NEDD4 binding protein 2 like 2)
- NEBL (nebulette)
- NFAT5 (nuclear factor of activated T cells 5)
- NHLRC2 (NHL repeat containing 2)
- NUFIP2 (nuclear FMR1 interacting protein 2)
- OCLM
- OR1L6 (olfactory receptor family 1 subfamily L member 6)
- OR2W1 (olfactory receptor family 2 subfamily W member 1)
- OR6N2 (olfactory receptor family 6 subfamily N member 2)
- PGGT1B (protein geranylgeranyltransferase type I subunit beta)
- PLCB4 (phospholipase C beta 4)
- PLEKHA3 (pleckstrin homology domain containing A3)
- POU5F2 (POU domain class 5, transcription factor 2)
- PP2D1 (protein phosphatase 2C like domain containing 1)
- PRSS48 (serine protease 48)
- PTBP3 (polypyrimidine tract binding protein 3)
- PUS7L (pseudouridine synthase 7 like)
- RAB22A (RAB22A, member RAS oncogene family)
- RBM12B (RNA binding motif protein 12B)
- RBM39 (RNA binding motif protein 39)
- RBM41 (RNA binding motif protein 41)
- RLIM (ring finger protein, LIM domain interacting)
- ROCK2 (Rho associated coiled-coil containing protein kinase 2)
- SCML1 (Scm polycomb group protein like 1)
- SKIL (SKI like proto-oncogene)
- SNX13 (sorting nexin 13)
- SPDYE1 (speedy/RINGO cell cycle regulator family member E1)
- SPDYE16 (speedy/RINGO cell cycle regulator family member E16)
- SPDYE5 (speedy/RINGO cell cycle regulator family member E5)
- SPMIP2 (sperm microtubule inner protein 2)
- STT3B (STT3 oligosaccharyltransferase complex catalytic subunit B)
- SUGT1 (SGT1 assembly cochaperone of MIS12 kinetochore complex)
- TAAR2 (trace amine associated receptor 2)
- TAB3 (TGF-beta activated kinase 1 (MAP3K7) binding protein 3)
- TAS2R13 (taste 2 receptor member 13)
- TAS2R19 (taste 2 receptor member 19)
- TAS2R20 (taste 2 receptor member 20)
- TAS2R3 (taste 2 receptor member 3)
- TAS2R30 (taste 2 receptor member 30)
- TAS2R39 (taste 2 receptor member 39)
- TAS2R4 (taste 2 receptor member 4)
- TAS2R42 (taste 2 receptor member 42)
- TAS2R46 (taste 2 receptor member 46)
- TAS2R50 (taste 2 receptor member 50)
- TMEM106B (transmembrane protein 106B)
- TMEM33 (transmembrane protein 33)
- TTI2 (TELO2 interacting protein 2)
- TYW5 (tRNA-yW synthesizing protein 5)
- UBE2W (ubiquitin conjugating enzyme E2 W)
- UBN2 (ubinuclein 2)
- USP45 (ubiquitin specific peptidase 45)
- USP53 (ubiquitin specific peptidase 53)
- VCPIP1 (valosin containing protein interacting protein 1)
- VMA21 (vacuolar ATPase assembly factor VMA21)
- VPS13A (vacuolar protein sorting 13 homolog A)
- XIAP (X-linked inhibitor of apoptosis)
- ZNF207 (zinc finger protein 207)
- ZNF326 (zinc finger protein 326)
- ZNF518A (zinc finger protein 518A)
- ZNF800 (zinc finger protein 800)
